Set: Ubiquinol biosynthesis
Species: Homo sapiens
Database: Harmonizome dataset Reactome Pathways 2024
Link: https://reactome.org/PathwayBrowser/#/R-HSA-2142789
Set type: pathway
Association: protein-pathway associations from curated pathways
Measurement: association by literature curation

Genes (13):
COQ4, STARD7, COQ7, COQ5, COQ2, COQ9, COQ8A, COQ8B, COQ3, HPDL, PDSS1, PDSS2, COQ6
